Disease: Usher syndrome type 3
Species: Mus musculus
Database: Rat Genome Database disease ontology annotations
Description: An Usher syndrome characterized by progressive hearing loss typically beginning in late childhood, variable vestibular dysfunction and onset of retinitis pigmentosa by the second decade of life.
Identifier: DOID:0110828
Synonyms: USH3; Usher Syndrome, Type III
Parent terms: is a Usher syndrome
Child terms with annotated genes: Usher syndrome type 3A (1); Usher syndrome type 3B (1)
Evidence codes: IAGP association of genotype and phenotype; ISO sequence orthology

Genes annotated directly (2):
- Clrn1 (clarin 1): IAGP from MouseDO; ISO from ClinVar PMID:11524702
- Hars1 (histidyl-tRNA synthetase 1): ISO from ClinVar PMID:28492532
